Organism: Homo sapiens
Source: ChEA3 tissue library, retina
Content: genes co-expressed with the factor in samples of this tissue

Co-expressed genes (299):
LCA5, CILK1, SCARB2, EPHA7, NR1D2, ZBTB18, CNOT7, MATCAP2, PPM1L, ZNF197, ROBO2, PRKRA, TADA1, HSF2, SMARCA5, RSBN1, GPBP1, SCRN3, PJA2, IFT57, VXN, AZIN1, ZNF721, UBA5, PDIK1L,
MATR3, MACO1, PNPLA8, ZNF502, CERKL, KDM5B, THRB, JMY, THAP9, SRPK2, ANKRD46, EPB41L5, ARID4B, METTL14, AASDH, RNF38, RLF, ARL5B, ZNF510, CCDC181, YTHDC1, CDKN2AIP, CASD1, STRADB, SAMTOR,
ZMYM5, MIER3, KMT5B, RP11-213G2.3, ACVR2A, RMND5A, USPL1, GUCY1A2, TXNDC16, LAMTOR3, KLHL28, RHOT1, SERINC1, RBAK, PRDM1, FZD3, COG3, MAP4K3, ZNF25, REV1, RUFY3, CEP85L, CETN3, GKAP1, GPR62,
SMIM13, ZNF10, CAPN7, PLPPR4, ARB2A, CNGA3, TSLIG2, CIB4, SIRT1, ARL6, PPIG, STXBP5L, AFTPH, LATS1, SLC16A9, TRIM9, PCDHB2, ATXN7L3B, ZNF34, ZBTB6, TOP2B, ZFP37, ZNF654, GPM6A, KDM3A,
NLK, NRIP1, CADM1, SPAST, KIAA0232, DACH1, ATP8A1, CRBN, IKZF5, LZTFL1, ZNF879, EML1, EPC2, PPM1A, ARMC8, TRIM36, CNTN1, OLIG1, ZCCHC10, GLRA4, OSGEPL1, EPM2A, UBE2V2, FIGLA, RSBN1L,
ZDHHC17, AKT3, SNHG33, BTAF1, FAM8A1, EIF4A2, SNAPC3, FAM184A, TMEM170B, ATF2, RAB28, DDHD2, C9orf72, AGGF1, PCDHA11, COX20, ZBED8L, IFT88, SLAIN1, REM2, SREK1IP1, NEUROD1, AUH, ZNF204P, ORMDL1,
IGFBPL1, ZFP1, ZNF138, REPS1, BCLAF1, RAB11FIP2, SSBP2, TRAPPC13, KAT2B, GXYLT1P6, FBXL5, EPHA3, ELAPOR2, SLU7, EPM2AIP1, STOX2, CTR9, PRKAR2B, PMS1, PCDHGB6, GDAP1, ZNF518B, PPP4R3B, FSD1L, MARCHF1,
HFM1, CCNT2, FBXO3, GTF2I, PIKFYVE, DNAJC12, TCAF1, ZMYM2, DHX36, VPS36, SP4, VEZF1, CDK5R1, SLC22A23, BTBD8, CD207, TNXA, RPL18P11, KMT2E, TTLL7, CLASP2, ATP2B1, SENP6, ZBTB26, MICU3,
ZNF608, USP47, ING3, ZNF189, IQCB1, NEK4, CABP7, ZNF518A, MRLN, ZSCAN12, GLCCI1, INSM1, RNF146, ELF2, POU3F4, ID4, SECISBP2, GULOP, RANBP6, CEP290, ZDBF2, DOP1A, RP11-746M1.2, PRKACB, MFSD8,
RCBTB1, KBTBD3, ELMOD2, INSYN2A, ZNF214, TTC32, BEND5, GPR50, CLCN3, PHYHIPL, TCEAL7, SYT4, ZSCAN26, PTAR1, AGO4, ZNF12, MINDY2, CREB1, EPB41, WDR35, BIVM-ERCC5, CCDC183, LHX4, PLCL2, ZFAND4,
CRACD, H3-3B, UBXN4, PIAS1, RCOR3, ZNF22, KDM3B, ODR4, BHLHE22, NPFFR2, GRIK3, TARS3, NRCAM, COA5, PIK3R1, LARP1B, ZNF883, SF3B1, FAM161A, ANKRD49, C1QTNF3-AMACR, PLEKHA8, RASA4CP, AASDHPPT, CHRNA5,
GDPD1, MAPK8, CAMSAP2, DCLK1, GTF2B, PEX1, CHRNB4, PIBF1, KLHL24, SETDB2, SVBP, EFCAB7, CLXN, CCNG2, SENP2, MED4, FOXG1, RBM27, RCHY1, ZNF24, NT5C3A, SEC24B, TRAK2, PSIP1

Transcription factor: ZHX1 (zinc fingers and homeoboxes 1)
